Organism: Homo sapiens
Source: ChEA3 tissue library, osteoblast
Content: genes co-expressed with the factor in samples of this tissue

Co-expressed genes (300):
RP11-43P5.1, RP11-93O17.2, PPM1N, UBTFL9, LRTM1, EEF1A1P31, CDH19, MTHFD2P1, RP11-350G24.2, GRIA4, RPS3AP46, OPRK1, AC073055.2, MSI1, HMGN1P14, ELAVL3, GRM3, ABC7-42418200C9.1, NMUR2, FGF8, MINAR2, IL1RAPL1, DPP6, RP11-113I24.1, RPGRIP1,
FABP5P3, CHST5, OR8B5P, MTCO1P12, FOXB1, TBR1, ADAMTS18, AC008686.1, FFAR2, CEACAMP7, HNF1B, ADAMDEC1, NIFKP4, AC004386.4, TFEC, AC063979.1, ALG1L14P, APOOP4, ARF4P4, ASH2LP1, B4GALNT2P1, BNIP3P23, CCNHP1, CFTRP1, CTD-2049O17.1,
MRPS35P2, MTCYBP11, NDUFS5P2, OR13C5, OR2L6P, OR2V1, OR5H7P, RBM48P1, RP11-210L7.1, RP11-265D20.1, RP11-325O24.1, RP11-342A23.1, RP11-440D17.2, RP11-585K6.2, RP11-856M7.7, AC018512.1, CFL1P7, CTD-2309H9.4, GSTA11P, QTRT1P1, RP11-790I12.4, TRBV24OR9-2, IL36B, RP11-72M10.4, OOSP1,
SIX3, SCUBE1, CLEC19A, DCDC2C, CNOT4P1, RP11-419M24.4, CUBNP2, SPRR2A, TRBV30, LILRB1, FBXL16, C3orf85, RP11-383B24.3, MEMO1P4, RP13-977E11.1, IL36RN, SPANXN3, SUPT20HL2, RAP1GAP, HTR2C, GCM1, DIRC1, MORC1, RP11-84O12.3, SOX17,
ANKS1B, PNLIPRP3, PGAM1P1, GUCA1C, RP11-407A16.1, GIPC2, LRRN3, HSPD1P14, AC009518.3, RP11-261B23.1, SERPINA9, OR9I2P, EFR3B, OOSP2, SCG2, VDAC1P10, SLC45A2, CYLC1, MTATP6P31, OR4C15, RP11-131O15.2, IFNL3P1, BCDIN3D, MTHFD2P3, OR4A16,
MTND4P5, AKR1C5P, KLLN, CYP11B2, RP11-747H12.1, IL36A, KCNA3, AC091493.1, KCTD4, RP11-529A4.4, TRIM51HP, AC009237.17, AC009238.7, NAP1L2, ATP8A2, AC010731.4, RP11-299H22.3, RP1-253B10.1, ZPR1P1, SLCO2B1, COL6A6, NR3C2, SLC25A48, KIF1A, P2RY10,
CDHR1, SMCO3, GPR35, TRIM45, RP11-628J14.1, CXCL9, CEACAMP10, MTCO3P24, SERPINA12, HMGB3P8, CELF4, CYB561A3, THEM7P, TRPC7, ODAPH, ANKRD34B, RPL17P12, RALA, TM4SF19, CTD-2285G11.1, NOVA1, VSTM2B, AC073387.2, RP11-93L14.1, AGGF1P2,
HSF2BP, AF146191.1, TRAV29DV5, RP11-521D12.4, SIGLEC9, VAMP3, FTH1P6, RP5-928E24.4, SOD1P3, CTD-2320J21.1, NTMT2, MPZL3, VIPR1, IMMP1LP2, MUC7, RP11-151H2.1, PCDHA13, AC073135.7, SEPTIN14P13, SEPTIN14P3, SEPT14P9, ENTHD1, RNF128, CTTNBP2, ADRB1,
CTD-2028E8.1, LRRC37A, ADCY5, OR13G1, RP11-126O22.5, CCRL2, RP11-336N8.4, RP11-109G23.1, DNAJB4, SCIN, ZNF280A, SOD1P2, RP11-178H8.3, RPL35AP19, AK3P5, OR10AC1, USP27X, KRTAP2-4, GNPTAB, SIGLEC18P, PGAM1P4, CD24P4, SLC17A6, HAO1, RP1-97D16.1,
UBXN10, FRG2MP, CH507-42P11.2, RP11-241F15.9, RP3-455H14.1, RGS3, RP11-329N22.2, DDX39BP2, LCP1, AC023347.2, SERPINB2, ACVR1C, UTS2, B4GALT6, P2RY13, CELF5, DYNLRB2, ITGB1, RARRES2P4, NPM1P49, RP5-964H19.2, CEACAMP11, HCN4, CAMK2B, RPS6P21,
ADAM21, PTPRB, NRK, TPT1P11, SLC39A11, FAM110D, AC002429.5, PCDHB8, HGD, FOLR3, EPGN, STOX2, SIGLEC6, PPFIA3, ERMN, KCNA2, DBX1, RAP1BP1, RP11-6F2.3, RPL7AP61, H3C4, DNAH5, ABCB10P4, RP11-532L16.1, GPR27,
TCTA, MOSPD1, CD36, RSL24D1P9, NPTXR, ENTPD3, PTPRR, BCL10, FCGR1BP, IL5RA, CENPVL1, RP11-141O19.1, RP11-173E2.1, SAMSN1, PIGV, RP11-82K18.2, UBTFL11, HAS3, DCD, PAK5, TEDDM1, HS3ST2, HDAC9, RP11-12D5.5, NALF2

Transcription factor: RHOXF2B (Rhox homeobox family member 2B)
